Gly-tRNA(Ala) deacylase activity
Bos taurus, Gene Ontology annotations

Catalysis of the reaction: glycyl-tRNA(Ala) + H2O = tRNA(Ala) + glycine + H+.

Identifier: GO:0106026
Parent terms: is a aminoacyl-tRNA deacylase activity
Aspect: molecular function
Evidence codes: IEA electronic annotation; ISS sequence or structural similarity

Genes annotated directly (1):
- DTD1 (D-aminoacyl-tRNA deacylase 1): enables, ISS; IEA
